# protein complex scaffold activity

Organism: Drosophila melanogaster
Source: Gene Ontology annotations
Aspect: molecular function
Evidence codes: IDA direct assay

A structural molecule activity of a protein-containing complex component that serves to hold the complex together. Protein complex scaffolds are integral members of complexes.

Genes annotated directly (1):
- Bulli (bulli): enables, IDA PMID:32499409; IDA (has input Mon1; has input Ccz1) PMID:37216550

Further genes annotated to more specific terms (13):
Aplip1, CG44085, cnk, Cul1, Cul2, Cul3, Cul4, Cul5, Cul6, hep, ksr, SkpA, syd

Identifier: GO:0140378
Synonyms: protein-complex scaffolding activity; protein-containing complex scaffold activity
Parent terms: is a structural molecule activity
Child terms with annotated genes: MAP kinase scaffold activity (6); ubiquitin ligase complex scaffold activity (7)
